# GO0016071 mrna metabolic process

Organism: Homo sapiens
Source: miEAA, miRWalk GO mature

microRNAs (218):
hsa-let-7a-5p, hsa-let-7b-5p, hsa-let-7c-5p, hsa-let-7d-5p, hsa-let-7e-5p, hsa-let-7f-5p, hsa-let-7g-5p, hsa-miR-1-3p, hsa-miR-100-5p, hsa-miR-103a-3p, hsa-miR-106a-5p, hsa-miR-106b-3p, hsa-miR-106b-5p, hsa-miR-107, hsa-miR-10a-3p, hsa-miR-10a-5p, hsa-miR-10b-5p, hsa-miR-1180-3p, hsa-miR-122-5p, hsa-miR-1226-3p, hsa-miR-1227-3p, hsa-miR-1229-3p, hsa-miR-1236-3p, hsa-miR-1237-3p, hsa-miR-124-3p,
hsa-miR-1247-5p, hsa-miR-1250-5p, hsa-miR-125a-5p, hsa-miR-125b-5p, hsa-miR-1260b, hsa-miR-128-3p, hsa-miR-1287-5p, hsa-miR-129-5p, hsa-miR-1295a, hsa-miR-1296-5p, hsa-miR-1301-3p, hsa-miR-1303, hsa-miR-1307-3p, hsa-miR-130a-3p, hsa-miR-130b-3p, hsa-miR-130b-5p, hsa-miR-132-3p, hsa-miR-139-5p, hsa-miR-140-3p, hsa-miR-141-3p, hsa-miR-142-3p, hsa-miR-143-3p, hsa-miR-145-5p, hsa-miR-146b-5p, hsa-miR-148a-3p,
hsa-miR-148b-3p, hsa-miR-148b-5p, hsa-miR-149-3p, hsa-miR-149-5p, hsa-miR-151a-3p, hsa-miR-151a-5p, hsa-miR-155-5p, hsa-miR-15a-3p, hsa-miR-15a-5p, hsa-miR-15b-5p, hsa-miR-16-5p, hsa-miR-17-3p, hsa-miR-17-5p, hsa-miR-181a-5p, hsa-miR-181b-5p, hsa-miR-181d-5p, hsa-miR-182-3p, hsa-miR-182-5p, hsa-miR-183-5p, hsa-miR-185-3p, hsa-miR-185-5p, hsa-miR-186-5p, hsa-miR-18a-3p, hsa-miR-18a-5p, hsa-miR-191-5p,
hsa-miR-1914-5p, hsa-miR-1915-5p, hsa-miR-192-5p, hsa-miR-193a-5p, hsa-miR-193b-3p, hsa-miR-193b-5p, hsa-miR-195-5p, hsa-miR-196a-3p, hsa-miR-196a-5p, hsa-miR-196b-3p, hsa-miR-197-3p, hsa-miR-199b-5p, hsa-miR-19b-3p, hsa-miR-200a-3p, hsa-miR-204-5p, hsa-miR-20a-3p, hsa-miR-20a-5p, hsa-miR-21-5p, hsa-miR-210-3p, hsa-miR-214-3p, hsa-miR-215-5p, hsa-miR-218-5p, hsa-miR-219a-5p, hsa-miR-22-3p, hsa-miR-22-5p,
hsa-miR-221-3p, hsa-miR-221-5p, hsa-miR-222-3p, hsa-miR-23a-3p, hsa-miR-23b-3p, hsa-miR-23b-5p, hsa-miR-24-2-5p, hsa-miR-24-3p, hsa-miR-25-3p, hsa-miR-25-5p, hsa-miR-26a-5p, hsa-miR-26b-5p, hsa-miR-27a-3p, hsa-miR-27b-3p, hsa-miR-296-3p, hsa-miR-29a-3p, hsa-miR-29b-3p, hsa-miR-29c-3p, hsa-miR-301a-3p, hsa-miR-301b-3p, hsa-miR-302a-3p, hsa-miR-302b-3p, hsa-miR-302c-3p, hsa-miR-302d-3p, hsa-miR-30a-3p,
hsa-miR-30a-5p, hsa-miR-30b-3p, hsa-miR-30b-5p, hsa-miR-30c-5p, hsa-miR-30d-5p, hsa-miR-30e-3p, hsa-miR-30e-5p, hsa-mir-31, hsa-miR-31-5p, hsa-miR-3157-5p, hsa-miR-3176, hsa-miR-3188, hsa-miR-32-5p, hsa-miR-3200-3p, hsa-miR-320a-3p, hsa-miR-320b, hsa-miR-320c, hsa-miR-324-3p, hsa-miR-324-5p, hsa-miR-326, hsa-miR-328-3p, hsa-miR-330-3p, hsa-miR-330-5p, hsa-miR-331-3p, hsa-miR-335-5p,
hsa-miR-339-3p, hsa-miR-339-5p, hsa-miR-33a-5p, hsa-miR-340-3p, hsa-miR-340-5p, hsa-miR-342-3p, hsa-miR-342-5p, hsa-miR-346, hsa-miR-34a-5p, hsa-miR-3605-3p, hsa-miR-361-3p, hsa-miR-361-5p, hsa-miR-3615, hsa-miR-373-3p, hsa-miR-375-3p, hsa-miR-378a-3p, hsa-miR-378a-5p, hsa-miR-378c, hsa-miR-3943, hsa-miR-421, hsa-miR-422a, hsa-miR-423-3p, hsa-miR-423-5p, hsa-miR-425-3p, hsa-miR-425-5p,
hsa-miR-451a, hsa-miR-454-3p, hsa-miR-455-3p, hsa-miR-484, hsa-miR-501-5p, hsa-miR-502-3p, hsa-miR-503-5p, hsa-miR-504-5p, hsa-miR-505-3p, hsa-miR-505-5p, hsa-miR-519a-3p, hsa-miR-519b-3p, hsa-miR-519c-3p, hsa-miR-576-5p, hsa-miR-590-3p, hsa-miR-615-3p, hsa-miR-636, hsa-miR-652-3p, hsa-miR-671-5p, hsa-miR-7-5p, hsa-miR-708-5p, hsa-miR-744-5p, hsa-miR-760, hsa-miR-766-3p, hsa-miR-769-3p,
hsa-miR-769-5p, hsa-mir-877, hsa-miR-877-3p, hsa-miR-877-5p, hsa-miR-9-5p, hsa-miR-92a-1-5p, hsa-miR-92a-3p, hsa-miR-92b-3p, hsa-miR-93-3p, hsa-miR-93-5p, hsa-miR-935, hsa-miR-940, hsa-miR-941, hsa-miR-96-5p, hsa-miR-98-5p, hsa-miR-99a-5p, hsa-miR-99b-3p, hsa-miR-99b-5p
